GO term: phosphoglycerate dehydrogenase activity
Species: Xenopus tropicalis
Database: Gene Ontology annotations
Description: Catalysis of the reaction: 3-phosphoglycerate + NAD+ = 3-phosphohydroxypyruvate + NADH + H+.
Identifier: GO:0004617
Parent terms: is a oxidoreductase activity, acting on the CH-OH group of donors, NAD or NADP as acceptor
Aspect: molecular function
Evidence codes: IBA biological aspect of ancestor; IEA electronic annotation

Genes annotated directly (1):
- phgdh (phosphoglycerate dehydrogenase): enables, IEA; IBA
